spermatogenesis (GO:0007283)
Drosophila melanogaster, FlyEnrichr library GO Biological Process GeneRIF

Set type: genes linked to the term through PubMed papers that mention both

Genes (9):
wdb, BigH1, Lam, mir-9a, p53, AGO2, wrd, bam, mei-S332
